Organism: Homo sapiens
Source: Probes & Drugs

Targets (10):
- RORC (RAR related orphan receptor C): biochemical pActivity 4.45
- CYP3A4 (cytochrome P450 family 3 subfamily A member 4): biochemical pActivity 4.5
- BAX (BCL2 associated X, apoptosis regulator): biochemical pActivity 4.82
- LEF: biochemical pActivity 4.7
- FFP: biochemical pActivity 4.45
- ALOX15 (arachidonate 15-lipoxygenase): biochemical pActivity 4.5
- TP53 (tumor protein p53): biochemical pActivity 4.75
- MAPT (microtubule associated protein tau): biochemical pActivity 4.78
- OPG071: biochemical pActivity 5.2
- MAPK1 (mitogen-activated protein kinase 1): biochemical pActivity 4.72

Compound: BAI1
